# ADNP2

Organism: Homo sapiens
Source: Harmonizome dataset Pathway Commons Protein-Protein Interactions
Set type: interacting protein
Association: protein-protein associations from low-throughput or high-throughput protein-protein interaction data
Measurement: association by data aggregation

ADNP homeobox 2.  (NCBI Entrez Gene Database, 22850)

Genes (42):
ACP2, ADNP, AGL, BARD1, C2orf69, CBX1, CBX3, CBX5, CCDC148, CHAF1A, CHAF1B, CHAMP1, CHD3, CHD4, DTNA, EIF5B, ELAVL1, FAT1, FMN1, H2AC4, H2AC7, H2AZ2, H2BC3, H2BC7, H3-4,
H4C6, INTS1, KPNA3, KPNA4, NFYC, NINL, NLN, POGZ, PRKACA, SIRT7, SMARCA4, SSH1, TRIM28, TUT4, UBC, XRCC6, ZBED4

Link: http://www.ncbi.nlm.nih.gov/gene/22850
